microRNA set: postsynaptic density membrane (GO:0098839)
Species: Mus musculus
Database: miEAA, GO Annotations indirect mature

microRNAs (171):
mmu-let-7a-5p, mmu-miR-343, mmu-miR-362-3p, mmu-miR-669b-5p, mmu-miR-3961, mmu-let-7g-5p, mmu-miR-449c-5p, mmu-miR-1961, mmu-miR-1970, mmu-miR-466e-3p, mmu-miR-466l-5p, mmu-miR-3098-3p, mmu-miR-291a-3p, mmu-miR-369-3p, mmu-miR-669c-3p, mmu-miR-302d-3p, mmu-miR-1194, mmu-miR-3089-3p, mmu-miR-466g, mmu-miR-301b-3p, mmu-miR-302b-3p, mmu-let-7i-5p, mmu-miR-742-3p, mmu-miR-466o-3p, mmu-miR-212-3p,
mmu-miR-687, mmu-miR-676-3p, mmu-miR-466i-5p, mmu-miR-124-3p, mmu-miR-712-5p, mmu-miR-3969, mmu-miR-1946b, mmu-miR-34c-5p, mmu-miR-99a-5p, mmu-miR-150-5p, mmu-miR-146a-3p, mmu-miR-346-5p, mmu-miR-377-3p, mmu-miR-5101, mmu-miR-151-3p, mmu-miR-185-5p, mmu-miR-375-3p, mmu-miR-129-1-3p, mmu-miR-30e-5p, mmu-miR-344g-5p, mmu-miR-187-3p, mmu-miR-451a, mmu-miR-100-5p, mmu-miR-494-3p, mmu-miR-9-5p,
mmu-let-7b-5p, mmu-miR-10a-5p, mmu-miR-15a-5p, mmu-miR-5125, mmu-miR-1199-5p, mmu-miR-467f, mmu-miR-592-5p, mmu-miR-3082-5p, mmu-miR-190a-5p, mmu-miR-329-3p, mmu-miR-3057-5p, mmu-let-7d-5p, mmu-miR-340-5p, mmu-miR-339-5p, mmu-miR-7013-3p, mmu-miR-216b-5p, mmu-miR-743b-3p, mmu-miR-19b-3p, mmu-miR-5098, mmu-miR-297b-3p, mmu-miR-3078-5p, mmu-miR-34a-5p, mmu-miR-876-5p, mmu-miR-466h-3p, mmu-miR-344e-3p,
mmu-miR-1195, mmu-miR-181a-5p, mmu-miR-17-5p, mmu-miR-376c-3p, mmu-miR-449a-5p, mmu-miR-466m-3p, mmu-miR-105, mmu-miR-466i-3p, mmu-miR-466a-3p, mmu-miR-466f-3p, mmu-miR-99b-5p, mmu-miR-466q, mmu-miR-344d-3p, mmu-miR-181d-5p, mmu-miR-1903, mmu-miR-694, mmu-miR-98-5p, mmu-miR-410-3p, mmu-miR-466k, mmu-miR-182-3p, mmu-miR-3071-5p, mmu-miR-425-5p, mmu-miR-491-5p, mmu-miR-34b-5p, mmu-miR-804,
mmu-miR-3572-3p, mmu-miR-1960, mmu-let-7e-5p, mmu-miR-665-3p, mmu-miR-3473c, mmu-miR-297a-5p, mmu-miR-7b-5p, mmu-miR-3082-3p, mmu-miR-374b-5p, mmu-miR-433-3p, mmu-miR-3089-5p, mmu-miR-760-5p, mmu-miR-3473a, mmu-miR-24-3p, mmu-miR-10b-5p, mmu-miR-148b-3p, mmu-miR-129-2-3p, mmu-miR-136-5p, mmu-miR-142a-5p, mmu-miR-466d-3p, mmu-miR-466d-5p, mmu-miR-132-3p, mmu-miR-668-3p, mmu-miR-709, mmu-miR-181c-5p,
mmu-miR-574-5p, mmu-miR-148a-3p, mmu-miR-743a-3p, mmu-miR-204-5p, mmu-miR-449b, mmu-miR-692, mmu-miR-1897-5p, mmu-let-7c-5p, mmu-miR-677-5p, mmu-miR-3105-3p, mmu-miR-5135, mmu-miR-758-3p, mmu-miR-669n, mmu-miR-5127, mmu-miR-152-3p, mmu-miR-467g, mmu-miR-599, mmu-miR-5106, mmu-miR-466n-3p, mmu-miR-295-3p, mmu-miR-543-3p, mmu-miR-683, mmu-miR-3110-5p, mmu-miR-149-5p, mmu-miR-298-5p,
mmu-miR-325-3p, mmu-miR-223-3p, mmu-miR-1946a, mmu-miR-466n-5p, mmu-miR-882, mmu-miR-1954, mmu-miR-324-3p, mmu-miR-3065-5p, mmu-miR-26a-5p, mmu-miR-541-5p, mmu-let-7f-5p, mmu-miR-328-3p, mmu-miR-302a-3p, mmu-miR-216a-5p, mmu-miR-335-3p, mmu-miR-129-5p, mmu-miR-546, mmu-miR-181b-5p, mmu-miR-362-5p, mmu-miR-706, mmu-miR-294-3p
